# protein-macromolecule adaptor activity

Organism: Saccharomyces cerevisiae S288C
Source: Gene Ontology annotations
Aspect: molecular function
Evidence codes: IBA biological aspect of ancestor; IDA direct assay; IEA electronic annotation; IGI genetic interaction; IMP mutant phenotype; IPI physical interaction; ISA sequence alignment; NAS non-traceable author statement

An adaptor activity that brings together two or more macromolecules in contact, permitting those molecules to function in a coordinated way. The adaptor can bring together two proteins, or a protein and another macromolecule such as a lipid or a nucleic acid.

Genes annotated directly (70):
- ABP140 (tRNA(Thr) (cytosine(32)-N(3))-methyltransferase): enables, IDA PMID:9467951
- AIR2 (TRAMP complex RNA-binding subunit): enables, IMP PMID:22402490
- ALY2 (Aly2p): enables, IPI with RSP5 (has input RSP5) PMID:20956561; IPI with DIP5 (has input DIP5) PMID:20956561; IBA
- ARC15 (Arc15p): enables, IMP (has input ARC40; has input Arp2/3 protein complex) PMID:10377407; IMP (has input ARP2; has input Arp2/3 protein complex) PMID:10377407; IBA
- ARG82 (inositol polyphosphate multikinase): enables, IMP PMID:10632874; IPI with ARG80 (has input ARG80) PMID:10632874; IPI with MCM1 (has input MCM1) PMID:10632874
- ATG16 (Atg16p): enables, IMP PMID:11897782
- ATG19 (Atg19p): enables, IMP PMID:12479808
- ATG34 (Atg34p): enables, IGI with ATG19 PMID:20639194
- ATG39 (Atg39p): enables, IGI with ATG8 PMID:26040717; IMP PMID:26040717
- ATG40 (Atg40p): enables, IGI with ATG8 PMID:26040717; IMP PMID:26040717
- BCP1 (protein-transporting protein BCP1): enables, IDA PMID:27913624
- BNI5 (Bni5p): enables, IGI with MYO1, SHS1 PMID:25971666
- BSP1 (Bsp1p): enables, IDA PMID:12606027
- CDC53 (cullin CDC53): enables, IMP PMID:9499404; IPI with CDC34 (has input CDC34) PMID:9499404; IPI with SKP1 (has input SKP1) PMID:9499404
- CIC1 (Cic1p): enables, IMP PMID:11500370
- COG1 (Golgi transport complex subunit COG1): enables, IMP PMID:15932880
- CRN1 (coronin): enables, IDA PMID:9885246
- CUE5 (ubiquitin-binding protein CUE5): enables, IMP (has input UBI4) PMID:25042851; IMP (part of cellular response to nitrogen starvation; has input ATG8) PMID:25042851
- DAS1 (SCF ubiquitin ligase complex subunit DAS1): enables, ISA PMID:10582239; ISA PMID:9635407
- DCN1 (NEDD8 ligase DCN1): enables, IMP (has input CDC53; has input UBC12) PMID:18206966
- DDI1 (Ddi1p): enables, IDA (has input HO; has input proteasome regulatory particle) PMID:15964793
- DSK2 (ubiquitin domain-containing protein DSK2): enables, IMP PMID:11805328
- END3 (End3p): enables, IPI with SLA1 (has input SLA1) PMID:10594004; IPI with PAN1 (has input PAN1) PMID:10594004; IBA
- ERG28 (Erg28p): enables, IPI with ERG27 (has input ERG27) PMID:12119386; IPI with ERG6 (has input ERG6) PMID:15522820; IBA
- FIP1 (cleavage polyadenylation factor subunit FIP1): enables, IGI with PAP1 PMID:21282348; IMP PMID:21282348; IPI with PAP1 (has input PAP1) PMID:7736590; IPI with RNA14 PMID:7736590
- GRR1 (SCF ubiquitin ligase complex subunit GRR1): enables, IDA PMID:11259599; IDA PMID:9346238; IDA PMID:9819356; IMP PMID:9819356
- HGH1 (Hgh1p): enables, IDA (part of 'de novo' protein folding; has input EFT2; has input SGD:S000218222) PMID:30876804; IDA (part of 'de novo' protein folding; has input CNS1; has input EFT2) PMID:30876805
- HRT1 (SCF ubiquitin ligase complex subunit HRT1): enables, IDA PMID:10213692
- HRT3 (SCF ubiquitin ligase complex subunit HRT3): enables, ISA PMID:10582239; ISA PMID:9635407
- INP1 (Inp1p): enables, IMP PMID:23900285
- IRC6 (Irc6p): enables, IDA (has input YPT31; has input APL2) PMID:22993212; IBA
- LDM1 (myosin adaptor LDM1): enables, IDA (part of lipid droplet transport along microtubule; occurs in lipid droplet; has input LDO16; has input MYO2) PMID:41201089
- LTO1 (ribosome biosynthesis protein LTO1): contributes to, IDA (has input RIA1; has input cytosolic [4Fe-4S] assembly targeting complex) PMID:26182403; IMP (has input RIA1; has input cytosolic [4Fe-4S] assembly targeting complex) PMID:26182403
- MCP1 (Mcp1p): enables, IMP (has input VPS13; occurs in mitochondrion) PMID:30018089
- MDY2 (Mdy2p): enables, IDA PMID:17441508
- MED8 (RNA polymerase II mediator complex subunit MED8): enables, IMP PMID:18381891
- MPT5 (Mpt5p): enables, IPI with POP2 (has input POP2) PMID:16715093; IPI with CAF20 (has input CAF20) PMID:20705650
- NBL1 (borealin): enables, IDA PMID:19158380
- NBP2 (adaptor protein NBP2): enables, IMP (has input PTC1; has input PBS2) PMID:14685261; IPI with PTC1, PBS2 (has input PTC1; has input PBS2) PMID:14685261
- NMD3 (ribosome-binding protein NMD3): enables, IDA PMID:11086007; IDA (has input CRM1; has input RPL10) PMID:11313466
- OST4 (olichyl-diphosphooligosaccharide--protein glycotransferase OST4): enables, IDA PMID:12810948
- PEP3 (tethering complex subunit PEP3): enables, IMP PMID:11030345; IBA
- PEX13 (peroxin PEX13): enables, IPI with PEX7 (has input PEX7) PMID:10087260; IPI with PEX14 (has input PEX14) PMID:10087260; IPI with PEX5 (has input PEX5) PMID:12595255; IPI with PEX14 (has input PEX14) PMID:12595255
- PEX14 (Pex14p): enables, IDA (has input PEX5) PMID:20154681; IDA (has input PEX5) PMID:9094717; IPI with PEX7 (has input PEX7) PMID:9094717; IPI with PEX5 (has input PEX5) PMID:9094717; 5 more
- PEX3 (Pex3p): enables, IMP PMID:23900285; IBA
- PEX39 (peroxin PEX39): enables, IPI with PEX18, PEX7 (part of protein import into peroxisome matrix; occurs in cytosol) PMID:40739340
- PEX5 (Pex5p): enables, IPI with PEX14 (has input PEX14) PMID:15798189; IPI with PEX13 (has input PEX13) PMID:15798189; IBA
- PEX8 (Pex8p): enables, IDA PMID:12667447
- PFU1 (Pfu1p): enables, ISA PMID:9635407
- RAD23 (Rad23p): enables, IPI with RPN1 (has input RPN1) PMID:15121879
- RFM1 (Rfm1p): enables, IPI with SUM1 (has input SUM1) PMID:12612074; IPI with HST1 (has input HST1) PMID:12612074
- RPN1 (proteasome regulatory particle base subunit RPN1): enables, IPI with RAD23 (has input RAD23) PMID:12198498
- RQC1 (Rqc1p): enables, IDA (part of rescue of stalled cytosolic ribosome; part of ribosome-associated ubiquitin-dependent protein catabolic process; has input CDC48; directly positively regulates polyubiquitin modification-dependent protein binding) PMID:27129255
- SAC6 (fimbrin): enables, IDA PMID:12857851; IBA; IEA
- SCP1 (Scp1p): enables, IDA PMID:12857851
- SGT1 (co-chaperone SGT1): enables, IDA PMID:16945921
- SKI7 (Ski7p): enables, IMP (has input cytoplasmic exosome (RNase complex); has input Ski complex) PMID:11532933
- SKP2 (putative SCF ubiquitin ligase complex subunit SKP2): enables, ISA PMID:9635407
- SLA1 (cytoskeletal protein-binding protein SLA1): enables, IEA
- TIF5 (translation initiation factor eIF5): enables, IPI with NIP1, SUI3 PMID:41944562
- TMA17 (Tma17p): enables, IDA (has input RPT3) PMID:25042801; IDA (has input RPT6) PMID:25042801; IBA
- UBC4 (E2 ubiquitin-conjugating protein UBC4): enables, IDA PMID:11788821
- UBX2 (Ubx2p): enables, IPI with SSM4 (has input SSM4) PMID:16179952; IPI with CDC48 (has input CDC48) PMID:16179952; IPI with UFD1 (has input UFD1) PMID:16179952; IPI with HRD1 (has input HRD1) PMID:16179952; 1 more
- UCC1 (Ucc1p): enables, ISA PMID:10582239; ISA PMID:9635407
- UFO1 (SCF ubiquitin ligase complex subunit UFO1): enables, ISA PMID:10582239; ISA PMID:9635407
- VAC14 (Vac14p): enables, IDA PMID:19037259; IMP PMID:19037259
- VTA1 (Vta1p): enables, IDA (has input VPS4) PMID:16505166
- XRS2 (Xrs2p): enables, IDA PMID:14522986
- YAE1 (Yae1p): contributes to, IDA (has input RIA1; has input cytosolic [4Fe-4S] assembly targeting complex) PMID:26182403
- YPT35 (Ypt35p): enables, IMP (has input VPS13; occurs in endosome) PMID:30018089; IMP (has input VPS13; occurs in vacuole) PMID:30018089

Genes annotated directly: enables, IBA (36):
- ALY1 (Aly1p)
- ART10 (Art10p)
- ART5 (Art5p)
- ATG18 (phosphoinositide binding protein ATG18)
- ATG21 (Atg21p)
- BEM1 (phosphatidylinositol-3-phosphate-binding protein BEM1)
- CSR2 (Csr2p)
- ECM21 (Ecm21p)
- EDE1 (Ede1p)
- ELC1 (elongin C)
- EPL1 (Epl1p)
- FAR11 (Far11p)
- FAR8 (Far8p)
- GID8 (glucose-induced degradation complex subunit GID8)
- GIM4 (tubulin-binding prefolding complex subunit GIM4)
- HSV2 (phosphatidylinositol-3,5-bisphosphate binding protein HSV2)
- IRS4 (Irs4p)
- KOG1 (ubiquitin-binding TORC1 subunit KOG1)
- LDB19 (Ldb19p)
- ORC4 (origin recognition complex subunit 4)
- PAC10 (tubulin-binding prefolding complex subunit PAC10)
- PAN1 (actin cytoskeleton-regulatory complex protein PAN1)
- PAT1 (deadenylation-dependent mRNA-decapping factor PAT1)
- PEP5 (tethering complex subunit PEP5)
- PEX9 (Pex9p)
- PRP31 (U4/U6-U5 snRNP complex subunit PRP31)
- RAD52 (recombinase RAD52)
- RAD59 (Rad59p)
- RCR1 (Rcr1p)
- RCR2 (Rcr2p)
- RIM8 (Rim8p)
- ROD1 (Rod1p)
- ROG3 (Rog3p)
- TFB3 (TFIIH/NER complex subunit TFB3)
- VID30 (glucose-induced degradation complex subunit VID30)
- VPS30 (beclin 1)

Complexes and other annotated entities (1):
- ERMES complex: enables, NAS PMID:21945531

Further genes annotated to more specific terms (143):
- AFI1 (Afi1p)
- AHK1 (Ahk1p)
- ALG14 (N-acetylglucosaminyldiphosphodolichol N-acetylglucosaminyltransferase anchoring subunit ALG14)
- APL3 (Apl3p)
- APL4 (AP-1 complex subunit gamma)
- APM1 (Apm1p)
- APM2 (Apm2p)
- APM3 (Apm3p)
- APM4 (Apm4p)
- APS1 (Aps1p)
- ARP1 (actin-related protein 1)
- ATG11 (autophagy protein ATG11)
- ATG2 (Atg2p)
- ATG32 (mitophagy protein ATG32)
- ATG36 (Atg36p)
- ATG45 (Atg45p)
- BDF1 (chromatin-binding protein BDF1)
- BDF2 (Bdf2p)
- BET1 (Bet1p)
- BFA1 (Bfa1p)
- BOS1 (Bos1p)
- BYE1 (Bye1p)
- CDC16 (anaphase promoting complex subunit CDC16)
- CDC23 (anaphase promoting complex subunit CDC23)
- CDC27 (anaphase promoting complex subunit CDC27)
- CDC50 (aminophospholipid translocase regulatory protein CDC50)
- CHD1 (chromatin-remodeling ATPase CHD1)
- CIK1 (Cik1p)
- CKS1 (cyclin-dependent protein kinase regulatory subunit CKS1)
- COG3 (Golgi transport complex subunit COG3)
- CSM1 (Csm1p)
- CSM4 (Csm4p)
- CTI6 (Cti6p)
- CUS2 (U2 snRNP complex subunit CUS2)
- DEF1 (DNA damage-responsive RNA polymerase-degradation factor DEF1)
- DIF1 (Dif1p)
- DOA1 (Doa1p)
- DPB11 (protein kinase activating protein DPB11)
- DSL1 (Dsl1p)
- EAF3 (Eaf3p)
- EAR1 (Ear1p)
- EDC3 (Edc3p)
- GAL83 (Gal83p)
- GCN5 (histone acetyltransferase GCN5)
- GET1 (GET complex subunit GET1)
- GET2 (GET complex subunit GET2)
- GOS1 (Gos1p)
- HOI1 (lipid homeostasis maintenance protein HOI1)
- INP2 (Inp2p)
- JHD1
- JNM1 (Jnm1p)
- KEL1 (Kel1p)
- KEL2 (Kel2p)
- LEM3 (Lem3p)
- LGE1 (Lge1p)
- LOC1 (Loc1p)
- MAD1 (coiled-coil domain-containing protein MAD1)
- MAM33 (Mam33p)
- MET30 (ubiquitin-binding SDF ubiquitin ligase complex subunit MET30)
- MFB1 (Mfb1p)
- MPS2 (Mps2p)
- MPS3 (Mps3p)
- MTC5 (Mtc5p)
- NDC1 (Ndc1p)
- NTO1 (Nto1p)
- NUD1 (Nud1p)
- NUP100 (FG-nucleoporin NUP100)
- NUP49 (FG-nucleoporin NUP49)
- NYV1 (Nyv1p)
- PAB1 (polyadenylate-binding protein)
- PBS2 (mitogen-activated protein kinase kinase PBS2)
- PEP12 (SNAP receptor PEP12)
- PEX15 (Pex15p)
- PHB1 (prohibitin subunit PHB1)
- PHB2 (prohibitin subunit PHB2)
- PHO23 (Pho23p)
- PHO92 (mRNA-binding phosphate metabolism regulator)
- POM152 (Pom152p)
- RAD24 (Rad24p)
- RAD28 (Rad28p)
- RAD7 (UV-damaged DNA-binding protein RAD7)
- RAD9 (chromatin-binding protein RAD9)
- RAX1 (Rax1p)
- RRP14 (ribosome biosynthesis protein RRP14)
- RSC4 (Rsc4p)
- SCS2 (phosphatidylinositol-binding protein SCS2)
- SCS22 (phospholipid metabolism-regulating protein SCS22)
- SEC16 (COPII coat assembly protein SEC16)
- SEC17 (alpha-soluble NSF attachment protein SEC17)
- SEC20 (Sec20p)
- SEC22 (SNAP receptor SEC22)
- SEC9 (Sec9p)
- SED5 (t-SNARE syntaxin)
- SET3 (histone-binding protein SET3)
- SFT1 (Sft1p)
- SGF29 (Sgf29p)
- SHO1 (osmosensor SHO1)
- SIP1 (Sip1p)
- SIP2 (Sip2p)
- SLA2 (Sla2p)
- SNC1 (SNAP receptor SNC1)
- SNC2 (SNAP receptor SNC2)
- SNF2 (SWI/SNF catalytic subunit SNF2)
- SPA2 (Spa2p)
- SPC105 (kinetochore-microtubule binding complex subunit SPC105)
- SPH1 (Sph1p)
- SPO20 (Spo20p)
- SPO71 (Spo71p)
- SPP1 (Spp1p)
- SSH4 (Ssh4p)
- SSO1 (syntaxin)
- SSO2 (syntaxin)
- STE4 (G protein subunit beta)
- STE5 (Ste5p)
- STH1 (RSC chromatin remodeling complex ATPase subunit STH1)
- SWD3 (Swd3p)
- SYN8 (syntaxin)
- TAN1 (putative tRNA acetyltransferase)
- THO1 (Tho1p)
- TIF4631 (translation initiation factor eIF4G)
- TLG1 (Tlg1p)
- TLG2 (t-SNARE syntaxin TLG2)
- TSC11 (TORC2 complex subunit TSC11)
- UFE1 (Ufe1p)
- USE1 (SNAP receptor USE1)
- VAC17 (Vac17p)
- VAC8 (protein anchor VAC8)
- VAM3 (SNAP receptor VAM3)
- VAM7 (Vam7p)
- VIK1 (Vik1p)
- VPS17 (retromer subunit VPS17)
- VPS29 (retromer subunit VPS29)
- VPS35 (retromer subunit VPS35)
- VPS41 (Vps41p)
- VPS5 (sorting nexin 1)
- VPS74 (Vps74p)
- VPS8 (CORVET complex membrane-binding subunit VPS8)
- VTI1 (v-SNARE protein VTI1)
- YAF9 (YEATS domain-containing protein YAF9)
- YKT6 (palmitoyltransferase YKT6)
- YNG1 (Yng1p)
- YNG2 (histone acetyltransferase YNG2)
- YNR048W (putative aminophospholipid translocase regulatory protein)

Identifier: GO:0030674
Synonyms: protein binding, bridging
Parent terms: is a molecular adaptor activity
Child terms with annotated genes: soluble NSF attachment protein activity (1); SNAP receptor activity (24); cytoskeletal adaptor activity (6); signaling adaptor activity (11); protein-membrane adaptor activity (31); ubiquitin-like protein reader activity (2); cargo adaptor activity (13); chromatin-protein adaptor activity (24); kinetochore adaptor activity (3); protein-RNA adaptor activity (4); molecular condensate scaffold activity (8); enzyme-substrate adaptor activity (20); autophagy cargo adaptor activity (6); microtubule site clamp (1)
